Compound: AKR1B10-IN-1
Species: Homo sapiens
Database: Probes & Drugs

Targets (8):
- AKR1C2 (aldo-keto reductase family 1 member C2): biochemical pActivity 6.21
- AKR1C4 (aldo-keto reductase family 1 member C4): biochemical pActivity 6.46
- AKR1A1 (aldo-keto reductase family 1 member A1): biochemical pActivity 5.77
- CBR1 (carbonyl reductase 1): biochemical pActivity 5.96
- AKR1B10 (aldo-keto reductase family 1 member B10): biochemical pActivity 8.46
- AKR1C1 (aldo-keto reductase family 1 member C1): biochemical pActivity 4.92
- AKR1B1 (aldo-keto reductase family 1 member B): biochemical pActivity 6.56
- AKR1C3 (aldo-keto reductase family 1 member C3): biochemical pActivity 6.33
